Organism: Mus musculus
Source: miEAA, GO Annotations indirect mature

microRNAs (10):
mmu-miR-181a-5p, mmu-miR-297a-5p, mmu-miR-301b-3p, mmu-miR-340-5p, mmu-miR-381-3p, mmu-miR-466l-3p, mmu-miR-467b-5p, mmu-miR-467e-5p, mmu-miR-467h, mmu-miR-539-3p

microRNA set: Piccolo NuA4 histone acetyltransferase complex (GO:0032777)
